Transcription factor: NRF1 (nuclear respiratory factor 1)
Species: Homo sapiens
Database: ChEA3 tissue library, all tissues
Content: genes co-expressed with the factor in samples of this tissue

Co-expressed genes (300):
AC007318.5 YTHDC1 TAPBP CSNK2A3 MYH15 RP1-164F3.8 TM7SF3 GTF2F1 CAAP1 RP11-89K11.1 FGFBP2 RPL5P26 AL928654.7 PLEKHM3 DCAF13P3 KIF18A RP4-791C19.1 RACGAP1 VEZF1 MYBL1 ATG2B DYRK3 POLQ AC009120.8 SAA3P
NACAP5 GCNT2 ZNF221 ARRB1 CNTF TWNK BYSL MARCKSL1P1 MTAP MLLT10 ZBTB48 HCST HMGB3P4 MCM6 RP1-21O18.3 OR52D1 WBP1L ZWINT ADAM3A BAG5 CDCA8 TPM3P4 THAP9 EXOSC3P1 ATG4A
HSP90AB2P DDX31 S1PR1 MUC20P1 RBM15B RPS23P2 CDK2AP2P2 HASPIN ZNF285BP AC010731.6 RP11-101E5.7 ACADSB SAP130 ENTR1 TIMELESS CA5BP1 EZH2 BMP2KL QTRT2 ARSG TVP23CP1 SERBP1P5 MMGT1 RP11-113K21.1 RP11-9E13.4
RPL23P4 RP11-350E12.5 SF3A1 CCNF NOM1 IPO9 RUBCN FCGR3A RP11-465N4.2 AC093107.7 RP11-632C17__A.1 C9orf72 UBR7 CTC-559E9.13 KIF15 THOC2 ARHGAP30 RFX2 KLF12 PLK1 TARDBP RRM2 TRAPPC3 ARF3 RP11-1198D22.1
TBCD EBLN2 KBTBD4 RP3-437C15.1 TMEM237 PNRC2 CD6 MORF4L1P1 SEC24B TRIM26 MTHFSD RPS19P3 OR51Q1 SSRP1 C4orf46 RP11-673D15.9 PSMC5 DIRC3 TYRO3P SGCZ RIF1 SCAF4 TRAV14DV4 TUBD1 ZNF227
MRGBP KANSL1 PHF12 RP11-290L1.4 TMEM170B ZNF177 RP4-791K14.2 HMGXB4 MRPL50P2 THAP5P1 TULP3 AC005517.3 EEF1A1P3 AP1G1 KIF22 SRGAP2D RPL31P63 SNX29P2 FANCI RP4-800M22.1 CTC-479C5.12 WDFY2 TRBV6-3 HLA-DRB6 DCP2
VDAC2P3 DCAF4 C22orf39 RPL7AP31 CHRM5 AADAT FIP1L1 POC5 IKBKB RESF1 MIA-RAB4B TBC1D3L CHKB BTG1 RP11-211A18.1 DDIAS SIRT7 MBOAT1 SYT6 RP11-366M4.17 EXO5 BCAS2 NCBP1 COQ8B HCG4B
CARD16 TAGAP CDK17 KLHL22 OR51I1 TMCC1 RP11-177B4.1 ZBP1 ZNF555 SP1 PNMT MDC1 RAB3IP CDR2 DNASE2B ARID1A POC1B-GALNT4 H3-3B NUSAP1 RFC3 TAF9BP1 SAMD10 ANKRD13C-DT RP11-147I3.1 CCDC88C
E2F8 RBM12 CD2BP2 UBE2G2 BTRC CYP4F29P ARHGAP25 ZNF962P RP11-231N9.1 LARS1 IFNK GPBP1L1 RP11-266K4.1 GUCY2D CTD-3145H4.1 RIOK1 CCDC28A MIER3 SF3B1 TUBA1B CHD1 EIF3FP3 DCAF13P1 ABI1 RBBP4
HERC3 AC073135.8 CICP6 ETF1P1 AC104534.3 TRAV8-1 HMGB1 MAP3K14 SPATA6 LBR TADA3 DOCK8 PRDX2P4 TCF7 ZNF280C CDC25C AGBL3 RP11-332L8.1 UBE4B CORO7 RP11-247I13.6 GINS4 HNRNPA1P14 EEF1A1P31 RBM38
NRM KLF7P1 POLR1A MARK2 TRAJ28 BMPR1AP1 LZTFL1 TRANK1 ZNF592 CDCA5 CLDN15 DOK2 RAF1 RASSF1 FAM9B HAUS3 TFB2M ABITRAM AC159540.14 MAD2L1BP CCDC82 SLC24A4 HMGB2 LRWD1 PLAGL2
POMZP3 CCDC117 EP400 ARHGEF1 MTND1P3 PABIR2 RP11-23J9.6 NCAPD2 LCP2 ZNF367 VN1R82P CLCN6 NDC80 DCAF7 ARHGAP19-SLIT1 MARF1 RBM4B CCR9 NPIPA5 VRK1 PIK3R5 ARHGAP45 ARL4AP2 TFIP11 TRIM59
